Organism: Homo sapiens
Source: ChEA3 tissue library, muscle
Content: genes co-expressed with the factor in samples of this tissue

Co-expressed genes (300):
TMEM250, NR1H2, PEX10, SLC66A2, GNA11, TNIP2, MAP2K2, FBXW5, MON1A, COPS7A, LRP3, CTU2, DOHH, ZNF524, THAP7, TMBIM1, TSSC4, TOLLIP, TSR3, METTL13, MEPCE, SMIM29, CCM2, NHLRC1, C11orf68,
PNPLA6, HGH1, PKN1, TRIM3, IRF2BP1, HECTD3, FLYWCH2, KBTBD4, KEAP1, FPGS, BORCS6, SPR, AKT1S1, CTBP1, MRM1, EVI5L, ANKRD35, DHX16, CHMP6, SHARPIN, KIAA2013, TMEM203, MAPKAP1, UBXN1, MOB2,
MAF1, SDHAF1, C16orf86, CCDC22, TBL3, CARD19, ARL2, COG4, TMEM204, CHMP7, NAPA, UCK1, MBD3, CDC37, UBL7, REXO4, TIMM29, FBXL8, FASTK, HOMER3, TPRG1L, ZDHHC7, AURKAIP1, ZBTB7B, PSMB10,
ASB13, HPS6, PPP1R37, ZBTB7A, CCDC71, ZNF358, SELENOO, ABHD8, NLRX1, HRAS, STK11, PDF, TNFSF12, GTPBP6, CHMP1A, MPG, EIF3G, MCAT, SQOR, CARS2, SSNA1, BOP1, POMGNT2, CUEDC1, ZNF787,
ABHD17A, BABAM1, CLPP, OAZ1, DHRS4, DVL1, TBCC, CISD3, SLC2A4RG, STUB1, FAM89B, CPTP, PRICKLE3, RPUSD2, MAP3K10, TPRA1, TAF6L, ANTKMT, SH3BP5L, VPS37C, IFRD2, TMUB1, THEM6, SLC41A3, ZFYVE19,
PREB, ZNF579, EXOC3, NAGPA, KLHL22, ZNF511, MGMT, CD99L2, CNPPD1, MUL1, PLEKHM2, PAOX, CUEDC2, TESK1, BCL7B, TMEM150A, GPATCH3, IL17RC, ABHD16B, ISOC2, RFNG, DEXI, SAC3D1, RXRB, SLC35E4,
VPS4A, RAB5IF, PARP3, HDDC3, NHERF2, DGCR6L, ABCD1, ADRM1, RPS6KA4, TICAM1, CCDC106, SLC43A1, MAP1LC3A, CHADL, ERI3, FUZ, FZR1, RNF220, IQSEC2, SLC25A28, INTS5, SURF1, TRMT61A, MYPOP, TWF2,
UBTD1, PELI3, PI4KB, PWWP2B, AIP, KCTD2, MAP2K3, DECR2, UBL4A, PEX6, RNPEPL1, PTGES2, FAM50B, METTL26, DDX28, PLCD3, CLTB, SH3RF3, MRPL23, SPATA2, TMED1, D2HGDH, ZSWIM9, ACY1, UBALD2,
CEBPB, APEH, THAP4, TRMT2A, NRL, GSK3A, PEX5, ZNF865, E4F1, MAP2K7, DNASE1L1, ABHD14A, HSF1, DNPEP, NAXD, DNLZ, PLEKHF1, DLST, RRS1, MRPL38, JOSD2, THAP11, PEX16, PEX14, ADAM15,
HSPBP1, WRNIP1, PARP10, TBC1D17, TAPBPL, GYPC, ZBTB47, PSMD3, RNF31, CTF1, MRPS24, IDH3G, FLYWCH1, TST, GUCD1, INPP5K, SPSB3, DHPS, PSMF1, STIMATE, CHCHD2, CARM1, BCKDK, AGPAT3, MARCHF2,
SCYL1, FBXL15, NUDT8, GPKOW, WDR13, SLC39A3, TSPAN17, PIP4P1, MID1IP1, NPEPL1, NUDT22, B4GALT2, C3orf18, DRG2, BTBD2, WDR45, ABTB1, TUSC2, CTDNEP1, OR7E47P, BTBD6, PPP2R5D, C8orf82, RSAD1, METTL25B,
GRK2, MED16, LAMTOR1, RRAGA, AGFG2, SNX8, RP5-1028K7.3, ZFYVE28, URM1, ARMC6, TMEM109, CCDC85B, GADD45GIP1, ADISSP, CIAO2B, PIGZ, EEFSEC, USF2, EIPR1, CAPN1, ARAF, POP7, TMEM205, PDAP1, ZBTB17

Transcription factor: CENPB (centromere protein B)
